Organism: Homo sapiens
Source: miEAA, miRPathDB Reactome mature

microRNAs (1):
hsa-miR-564

microRNA set: Interconversion of polyamines
